# carbon dioxide transport

Organism: Escherichia coli K-12
Source: Gene Ontology annotations
Aspect: biological process
Evidence codes: IDA direct assay

The directed movement of carbon dioxide (CO2) into, out of or within a cell, or between cells, by means of some agent such as a transporter or pore.

Genes annotated directly (1):
- amtB (ammonium transporter): involved in, IDA PMID:19273840

Identifier: GO:0015670
Parent terms: is a gas transport; is a one-carbon compound transport
